Therapeutic Target Database, successful target

Drugs by highest clinical status
Approved: Colforsin daropate hci (modulator)

Function: Binds to bacterial lipopolysaccharides (LPS), has antibacterial activity.
Class: Cathelicidin family
Synonyms: upregulating cAMP; hCAP18; CAP18; CAMP; Antibacterial protein LL37; 18 kDa cationic antimicrobial protein
Gene: CAMP
Target: Cathelicidin antimicrobial peptide (CAMP)
